# septum digestion after cytokinesis

Organism: Candida parapsilosis CDC317
Source: Gene Ontology annotations
Aspect: biological process
Evidence codes: IEA electronic annotation

The process of physically separating the septal cell wall material by enzymatic digestion, that occurs after daughter cells are separated by cytokinesis.

Genes annotated directly (3):
- RCY1 (Rcy1p): acts upstream of or within, IEA
- CPAR2_100630 (ESCRT-II subunit protein): acts upstream of or within, IEA
- CPAR2_108840 (putative serine/threonine protein kinase): acts upstream of or within, IEA

Further genes annotated to more specific terms (1):
ENG1

Identifier: GO:0000920
Synonyms: cell separation following cytokinesis
Parent terms: is a cellular process; part of cell division
Child terms with annotated genes: primary cell septum disassembly (1)
